Set: IKBKG
Species: Homo sapiens
Database: Harmonizome dataset NURSA Protein-Protein Interactions
Description: inhibitor of kappa light polypeptide gene enhancer in B-cells, kinase gamma. This gene encodes the regulatory subunit of the inhibitor of kappaB kinase (IKK) complex, which activates NF-kappaB resulting in activation of genes involved in inflammation, immunity, cell survival, and other pathways. Mutations in this gene result in incontinentia pigmenti, hypohidrotic ectodermal dysplasia, and several other types of immunodeficiencies. Multiple transcript variants encoding different isoforms have been found for this gene. A pseudogene highly similar to this locus is located in an adjacent region of the X chromosome. [provided by RefSeq, Aug 2011] (NCBI Entrez Gene Database, 8517)
Link: http://www.ncbi.nlm.nih.gov/gene/8517
Set type: interacting protein
Association: protein-protein associations by co-occurrence of proteins in complexes recovered using IP-MS
Measurement: protein complex by immuno-precipitation followed by mass spectrometry

Genes (4):
- IKBKB (inhibitor of nuclear factor kappa B kinase subunit beta)
- CHUK (component of inhibitor of nuclear factor kappa B kinase complex)
- CDC37 (cell division cycle 37, HSP90 cochaperone)
- FKBP5 (FKBP prolyl isomerase 5)
